Organism: Homo sapiens
Source: CellMarker 2.0
Tissue: Bile duct
Condition: normal

Marker genes (7):
- GRIPAP1 (GRIP1 associated protein 1): experiment (PMID 33675743)
- KCND1 (potassium voltage-gated channel subfamily D member 1): experiment (PMID 33675743)
- OTUD5 (OTU deubiquitinase 5): experiment (PMID 33675743)
- PIM2 (Pim-2 proto-oncogene, serine/threonine kinase): experiment (PMID 33675743)
- PQBP1 (polyglutamine binding protein 1): experiment (PMID 33675743)
- SLC35A2 (solute carrier family 35 member A2): experiment (PMID 33675743)
- TIMM17B (translocase of inner mitochondrial membrane 17B): experiment (PMID 33675743)

Cell type: Blood cell, Bile duct
Cell Ontology: CL:0000081
Papers: X Chromosome Contribution to the Genetic Architecture of Primary Biliary Cholangitis. Gastroenterology 2021 (PMID 33675743)
